Organism: Rattus norvegicus
Source: Gene Ontology annotations
Aspect: biological process
Evidence codes: IBA biological aspect of ancestor; IEA electronic annotation; ISO sequence orthology; ISS sequence or structural similarity

Genes annotated directly (6):
- Aicda (activation-induced cytidine deaminase): involved in, IBA
- Apobec3 (apolipoprotein B mRNA editing enzyme catalytic subunit 3): involved in, IBA; ISO
- Hmga2 (high mobility group AT-hook 2): involved in, ISS; IEA; ISO
- Inpp5k (inositol polyphosphate-5-phosphatase K): involved in, IEA; ISO
- Setdb1 (SET domain bifurcated histone lysine methyltransferase 1): involved in, ISO
- Trim28 (tripartite motif-containing 28): acts upstream of or within, ISO | involved in, ISO

GO term: negative regulation of single stranded viral RNA replication via double stranded DNA intermediate
Any process that stops, prevents, or reduces the frequency, rate or extent of single stranded viral RNA replication via double stranded DNA intermediate.
Identifier: GO:0045869
Synonyms: down regulation of retroviral genome replication; down-regulation of retroviral genome replication; downregulation of retroviral genome replication; negative regulation of retroviral genome replication
Parent terms: is a negative regulation of viral genome replication; is a regulation of single stranded viral RNA replication via double stranded DNA intermediate; is a negative regulation of RNA biosynthetic process
Regulates: negatively regulates single stranded viral RNA replication via double stranded DNA intermediate
